Organism: Mus musculus
Source: Mouse Genome Informatics, Mammalian Phenotype annotations of single-gene genotypes

Genes whose perturbation gives this phenotype (7):
- Cntf (ciliary neurotrophic factor): Cntf<tm1Mpin>/Cntf<tm1Mpin> PMID:12042814
- Cxcr2 (C-X-C motif chemokine receptor 2): Cxcr2<tm1Mwm>/Cxcr2<tm1Mwm> PMID:12176324
- Olig2 (oligodendrocyte transcription factor 2): Olig2<tm1Rth>/Olig2<tm1Rth> PMID:11955448; Olig2<tm1(cre/Esr1*)Htak>/Olig2<tm1(cre/Esr1*)Htak> PMID:12121626
- Pdgfra (platelet derived growth factor receptor, alpha polypeptide): Pdgfra<tm5Sor>/Pdgfra<tm11(EGFP)Sor> PMID:11782318; Pdgfra<tm6Sor>/Pdgfra<tm11(EGFP)Sor> PMID:11782318
- Igf1r (insulin-like growth factor I receptor): Igf1r<tm1Arge>/Igf1r<tm1Arge> PMID:8402901
- Slc17a5 (solute carrier family 17 (anion/sugar transporter), member 5): Slc17a5<tm1Lex>/Slc17a5<tm1Lex> PMID:20007460
- Hoxb2 (homeobox B2): Hoxb2<tm2.2Fmr>/Hoxb2<tm2.2Fmr> PMID:23197710

Phenotype: decreased oligodendrocyte progenitor number
fewer cells that differentiate into a type of glial cell in the central nervous system
Identifier: MP:0000954
Synonyms: decreased oligodendrocyte precursor number; reduced oligodendrocyte progenitor number; reduced oligodendrocyte progenitor numbers
Parent terms: is a abnormal oligodendrocyte progenitor morphology
